protein peptidyl-prolyl isomerization (GO:0000413)
Homo sapiens, miEAA, GO Annotations indirect mature

microRNAs (504):
hsa-let-7a-3p hsa-let-7b-3p hsa-let-7b-5p hsa-let-7e-5p hsa-let-7f-1-3p hsa-let-7f-2-3p hsa-miR-1-3p hsa-miR-103a-3p hsa-miR-103b hsa-miR-106a-3p hsa-miR-106b-5p hsa-miR-107 hsa-miR-1180-5p hsa-miR-1182 hsa-miR-1184 hsa-miR-1185-1-3p hsa-miR-1185-2-3p hsa-miR-1185-5p hsa-miR-1200 hsa-miR-1202 hsa-miR-1206 hsa-miR-122-5p hsa-miR-1226-3p hsa-miR-1227-3p hsa-miR-124-3p
hsa-miR-1249-5p hsa-miR-1250-3p hsa-miR-1252-5p hsa-miR-1255a hsa-miR-1255b-5p hsa-miR-126-5p hsa-miR-1260b hsa-miR-1263 hsa-miR-1275 hsa-miR-1277-5p hsa-miR-1279 hsa-miR-128-3p hsa-miR-1294 hsa-miR-1303 hsa-miR-1304-3p hsa-miR-1307-3p hsa-miR-130a-3p hsa-miR-130a-5p hsa-miR-130b-3p hsa-miR-1321 hsa-miR-137-3p hsa-miR-140-5p hsa-miR-142-5p hsa-miR-143-5p hsa-miR-144-3p
hsa-miR-146a-5p hsa-miR-146b-5p hsa-miR-147a hsa-miR-150-5p hsa-miR-151a-5p hsa-miR-151b hsa-miR-15a-5p hsa-miR-15b-5p hsa-miR-16-2-3p hsa-miR-16-5p hsa-miR-17-3p hsa-miR-181a-5p hsa-miR-181b-5p hsa-miR-181c-5p hsa-miR-181d-3p hsa-miR-181d-5p hsa-miR-1827 hsa-miR-186-3p hsa-miR-186-5p hsa-miR-18a-3p hsa-miR-18a-5p hsa-miR-190a-3p hsa-miR-191-5p hsa-miR-1910-3p hsa-miR-1914-3p
hsa-miR-193a-3p hsa-miR-193a-5p hsa-miR-193b-3p hsa-miR-195-3p hsa-miR-195-5p hsa-miR-197-3p hsa-miR-1976 hsa-miR-199a-5p hsa-miR-199b-5p hsa-miR-200b-3p hsa-miR-200c-3p hsa-miR-203b-5p hsa-miR-2052 hsa-miR-206 hsa-miR-21-5p hsa-miR-211-3p hsa-miR-2115-3p hsa-miR-216a-3p hsa-miR-218-2-3p hsa-miR-218-5p hsa-miR-223-5p hsa-miR-2276-3p hsa-miR-2278 hsa-miR-2392 hsa-miR-23a-3p
hsa-miR-23b-3p hsa-miR-23c hsa-miR-24-3p hsa-miR-25-3p hsa-miR-2681-5p hsa-miR-26a-5p hsa-miR-26b-5p hsa-miR-27a-3p hsa-miR-27b-3p hsa-miR-2861 hsa-miR-296-5p hsa-miR-29b-1-5p hsa-miR-29b-3p hsa-miR-301a-3p hsa-miR-301b-3p hsa-miR-3065-3p hsa-miR-3074-3p hsa-miR-30a-5p hsa-miR-30c-1-3p hsa-miR-30c-2-3p hsa-miR-31-3p hsa-miR-3125 hsa-miR-3129-3p hsa-miR-3133 hsa-miR-3144-3p
hsa-miR-3148 hsa-miR-3150b-3p hsa-miR-3151-5p hsa-miR-3156-3p hsa-miR-3156-5p hsa-miR-3161 hsa-miR-3166 hsa-miR-3176 hsa-miR-3184-5p hsa-miR-3190-3p hsa-miR-3194-5p hsa-miR-32-3p hsa-miR-32-5p hsa-miR-3200-3p hsa-miR-320a-3p hsa-miR-320b hsa-miR-323a-5p hsa-miR-324-3p hsa-miR-324-5p hsa-miR-329-3p hsa-miR-330-3p hsa-miR-331-3p hsa-miR-335-5p hsa-miR-338-5p hsa-miR-33a-3p
hsa-miR-33a-5p hsa-miR-33b-5p hsa-miR-340-5p hsa-miR-342-3p hsa-miR-342-5p hsa-miR-34a-5p hsa-miR-3605-5p hsa-miR-3606-3p hsa-miR-361-3p hsa-miR-361-5p hsa-miR-3612 hsa-miR-3616-5p hsa-miR-362-3p hsa-miR-362-5p hsa-miR-3622a-3p hsa-miR-3622a-5p hsa-miR-3622b-3p hsa-miR-363-3p hsa-miR-363-5p hsa-miR-3658 hsa-miR-3663-5p hsa-miR-3664-5p hsa-miR-3666 hsa-miR-367-3p hsa-miR-3672
hsa-miR-3677-5p hsa-miR-3679-5p hsa-miR-3681-3p hsa-miR-3688-5p hsa-miR-369-3p hsa-miR-374a-5p hsa-miR-374b-5p hsa-miR-375-3p hsa-miR-3907 hsa-miR-3916 hsa-miR-3925-5p hsa-miR-3944-5p hsa-miR-3972 hsa-miR-3976 hsa-miR-410-3p hsa-miR-423-5p hsa-miR-424-5p hsa-miR-4252 hsa-miR-4261 hsa-miR-4262 hsa-miR-4270 hsa-miR-4271 hsa-miR-4282 hsa-miR-4295 hsa-miR-4299
hsa-miR-4300 hsa-miR-4301 hsa-miR-4302 hsa-miR-431-5p hsa-miR-4310 hsa-miR-4316 hsa-miR-4320 hsa-miR-4324 hsa-miR-4327 hsa-miR-4328 hsa-miR-433-3p hsa-miR-4418 hsa-miR-4422 hsa-miR-4423-3p hsa-miR-4423-5p hsa-miR-4426 hsa-miR-4438 hsa-miR-4441 hsa-miR-4447 hsa-miR-4456 hsa-miR-4460 hsa-miR-4463 hsa-miR-4468 hsa-miR-4471 hsa-miR-4472
hsa-miR-4476 hsa-miR-4477a hsa-miR-4481 hsa-miR-4486 hsa-miR-4487 hsa-miR-4494 hsa-miR-4496 hsa-miR-4502 hsa-miR-451b hsa-miR-4524a-3p hsa-miR-4524b-3p hsa-miR-4525 hsa-miR-4537 hsa-miR-454-3p hsa-miR-455-3p hsa-miR-4640-5p hsa-miR-4643 hsa-miR-4647 hsa-miR-4649-5p hsa-miR-4651 hsa-miR-4655-5p hsa-miR-466 hsa-miR-4662a-3p hsa-miR-4662a-5p hsa-miR-4662b
hsa-miR-4664-5p hsa-miR-4665-5p hsa-miR-4667-3p hsa-miR-4668-5p hsa-miR-4670-3p hsa-miR-4678 hsa-miR-4688 hsa-miR-4695-3p hsa-miR-4699-3p hsa-miR-4700-5p hsa-miR-4701-5p hsa-miR-4704-5p hsa-miR-4708-5p hsa-miR-4722-3p hsa-miR-4723-5p hsa-miR-4725-3p hsa-miR-4726-5p hsa-miR-4729 hsa-miR-4733-5p hsa-miR-4738-3p hsa-miR-4739 hsa-miR-4745-5p hsa-miR-4756-5p hsa-miR-4772-3p hsa-miR-4773
hsa-miR-4775 hsa-miR-4778-5p hsa-miR-4781-3p hsa-miR-4781-5p hsa-miR-4784 hsa-miR-4789-3p hsa-miR-4789-5p hsa-miR-4793-3p hsa-miR-4795-3p hsa-miR-4795-5p hsa-miR-4797-5p hsa-miR-4802-3p hsa-miR-484 hsa-miR-486-3p hsa-miR-490-3p hsa-miR-491-5p hsa-miR-496 hsa-miR-497-3p hsa-miR-497-5p hsa-miR-4999-5p hsa-miR-5003-5p hsa-miR-5007-3p hsa-miR-5007-5p hsa-miR-500b-5p hsa-miR-501-5p
hsa-miR-5010-3p hsa-miR-5010-5p hsa-miR-5011-5p hsa-miR-504-3p hsa-miR-504-5p hsa-miR-505-5p hsa-miR-508-5p hsa-miR-509-3-5p hsa-miR-509-5p hsa-miR-5090 hsa-miR-510-3p hsa-miR-511-3p hsa-miR-513a-3p hsa-miR-513a-5p hsa-miR-513c-3p hsa-miR-5186 hsa-miR-5187-5p hsa-miR-5194 hsa-miR-519a-3p hsa-miR-519b-3p hsa-miR-519c-3p hsa-miR-520d-5p hsa-miR-525-3p hsa-miR-541-5p hsa-miR-543
hsa-miR-544a hsa-miR-544b hsa-miR-548a-3p hsa-miR-548aa hsa-miR-548ac hsa-miR-548ao-5p hsa-miR-548ap-3p hsa-miR-548ar-3p hsa-miR-548at-3p hsa-miR-548at-5p hsa-miR-548ax hsa-miR-548ay-3p hsa-miR-548az-3p hsa-miR-548bb-3p hsa-miR-548c-3p hsa-miR-548d-3p hsa-miR-548e-3p hsa-miR-548f-3p hsa-miR-548h-3p hsa-miR-548q hsa-miR-548t-3p hsa-miR-548v hsa-miR-548z hsa-miR-550b-2-5p hsa-miR-5582-3p
hsa-miR-5582-5p hsa-miR-5583-5p hsa-miR-5584-5p hsa-miR-5590-3p hsa-miR-5591-5p hsa-miR-561-3p hsa-miR-561-5p hsa-miR-562 hsa-miR-5681a hsa-miR-5689 hsa-miR-5692b hsa-miR-5692c hsa-miR-5693 hsa-miR-5696 hsa-miR-5698 hsa-miR-570-3p hsa-miR-572 hsa-miR-573 hsa-miR-574-3p hsa-miR-574-5p hsa-miR-577 hsa-miR-579-3p hsa-miR-580-5p hsa-miR-584-5p hsa-miR-588
hsa-miR-589-5p hsa-miR-599 hsa-miR-603 hsa-miR-606 hsa-miR-6068 hsa-miR-6077 hsa-miR-608 hsa-miR-610 hsa-miR-6128 hsa-miR-613 hsa-miR-6131 hsa-miR-615-3p hsa-miR-615-5p hsa-miR-625-5p hsa-miR-630 hsa-miR-6499-3p hsa-miR-650 hsa-miR-6501-3p hsa-miR-6501-5p hsa-miR-6507-5p hsa-miR-6508-3p hsa-miR-651-3p hsa-miR-6511a-5p hsa-miR-6512-3p hsa-miR-6515-5p
hsa-miR-6516-3p hsa-miR-6516-5p hsa-miR-660-3p hsa-miR-661 hsa-miR-664b-3p hsa-miR-665 hsa-miR-6718-5p hsa-miR-6720-5p hsa-miR-6721-5p hsa-miR-6726-5p hsa-miR-6727-3p hsa-miR-6729-5p hsa-miR-6731-5p hsa-miR-6734-5p hsa-miR-6735-3p hsa-miR-6737-5p hsa-miR-6738-5p hsa-miR-6742-5p hsa-miR-6743-5p hsa-miR-6745 hsa-miR-6747-3p hsa-miR-6747-5p hsa-miR-6750-5p hsa-miR-6752-3p hsa-miR-6754-5p
hsa-miR-6768-3p hsa-miR-6775-5p hsa-miR-6777-3p hsa-miR-6778-3p hsa-miR-6780b-5p hsa-miR-6782-5p hsa-miR-6783-5p hsa-miR-6784-5p hsa-miR-6787-3p hsa-miR-6788-5p hsa-miR-6796-5p hsa-miR-6797-5p hsa-miR-6801-3p hsa-miR-6802-3p hsa-miR-6810-3p hsa-miR-6811-3p hsa-miR-6812-5p hsa-miR-6818-5p hsa-miR-6819-5p hsa-miR-6822-5p hsa-miR-6830-5p hsa-miR-6833-5p hsa-miR-6835-3p hsa-miR-6838-5p hsa-miR-6843-3p
hsa-miR-6845-3p hsa-miR-6848-3p hsa-miR-6849-3p hsa-miR-6853-3p hsa-miR-6859-5p hsa-miR-6864-3p hsa-miR-6867-5p hsa-miR-6870-3p hsa-miR-6870-5p hsa-miR-6871-5p hsa-miR-6873-5p hsa-miR-6875-3p hsa-miR-6876-5p hsa-miR-6878-5p hsa-miR-6880-5p hsa-miR-6883-3p hsa-miR-6887-3p hsa-miR-6890-5p hsa-miR-7-5p hsa-miR-7111-5p hsa-miR-7114-3p hsa-miR-7114-5p hsa-miR-7153-5p hsa-miR-7157-5p hsa-miR-744-3p
hsa-miR-744-5p hsa-miR-758-5p hsa-miR-760 hsa-miR-766-3p hsa-miR-766-5p hsa-miR-7703 hsa-miR-7704 hsa-miR-7847-3p hsa-miR-7851-3p hsa-miR-7856-5p hsa-miR-7978 hsa-miR-8055 hsa-miR-8059 hsa-miR-8060 hsa-miR-8066 hsa-miR-8085 hsa-miR-8485 hsa-miR-873-3p hsa-miR-873-5p hsa-miR-874-3p hsa-miR-875-5p hsa-miR-876-3p hsa-miR-888-3p hsa-miR-889-3p hsa-miR-920
hsa-miR-92a-3p hsa-miR-92b-3p hsa-miR-939-3p hsa-miR-98-3p
